Kinase: RIPK2 (receptor interacting serine/threonine kinase 2)
Species: Homo sapiens
Database: KEA3, STRING library
Content: functional partners from STRING

Associated proteins (1317):
A1BG-AS1, AAMP, AATF, ABI1, ABI2, ABI3, ACAP1, ACOD1, ACTG1, ADAM32, ADAMTS1, ADIPOQ, AGL, AGRN, AIM2, ALAD, ALG1, ALG11, ALG1L1P, ALG1L2, ALG2, ALPK1, AMH, ANK1, ANK2,
ANK3, ANKAR, ANKDD1A, ANKDD1B, ANKEF1, ANKFY1, ANKHD1, ANKLE1, ANKRA2, ANKRD17, ANKRD44, ANKRD45, ANKRD53, ANKRD60, ANKRD61, ANKRD65, ANP32E, APAF1, APC, APC2, APCDD1, AR, ARAP3, ARF1, ARF3,
ARF4, ARF5, ARF6, ARFGAP2, ARHGAP27, ARHGAP32, ARHGAP35, ARHGEF2, ARL1, ARL10, ARL11, ARL13B, ARL14, ARL15, ARL16, ARL17A, ARL17B, ARL3, ARL4A, ARL4C, ARL4D, ARL5A, ARL5B, ARL5C, ARL6,
ARL8A, ARL8B, ARL9, ASB7, ASCC1, ATAD2B, ATF3, ATF6, ATG12, ATG16L1, ATG2A, ATG3, ATG5, ATG7, ATG9A, ATN1, ATP6V0D1, ATP6V0D2, ATP7A, ATPAF1, ATR, ATXN2, ATXN2L, AXIN1, AXIN2,
AZI2, BAD, BAG1, BAG3, BAG4, BAK1, BAZ1A, BAZ1B, BCL10, BCL2A1, BCL2L1, BCL2L10, BCL2L11, BCL3, BCLAF1, BDNF, BECN1, BEX1, BFAR, BID, BIK, BIRC2, BIRC3, BIRC5, BIRC6,
BIRC7, BIRC8, BMP10, BMP15, BMP2, BMP3, BMP4, BMP5, BMP6, BMP7, BMP8A, BMP8B, BNIP1, BNIP2, BNIP3, BNIP3L, BOLA2, BOLA2B, BPTF, BRD2, BRD3, BRD4, BRDT, BUB1B-PAK6, C10orf67,
C3, CALM3, CAMK2A, CAMK2G, CAMKMT, CAP1, CAP2, CARD10, CARD11, CARD14, CARD16, CARD17P, CARD18, CARD19, CARD6, CARD8, CARD9, CASK, CASKIN2, CASP1, CASP10, CASP14, CASP2, CASP3, CASP4,
CASP5, CASP6, CASP7, CASP8, CASP9, CBL, CBLB, CBLC, CCDC122, CCK, CCL18, CCL2, CCL20, CCL3, CCL3L3, CCL4, CCL5, CCL7, CCNE1, CCR1, CCR6, CCRL2, CD180, CD1B, CD1C,
CD274, CD276, CD4, CD40, CD40LG, CD70, CD83, CD8A, CDC25C, CDC34, CDC42, CDHR2, CDK1, CDK12, CDK13, CDK18, CDK2, CDK4, CEBPB, CERS1, CETN3, CFL1, CFL2, CFLAR, CGAS,
CHKA, CHKB, CHMP5, CHUK, CIDEA, CIDEB, CIITA, CISH, CIT, CLEC4E, CLEC5A, CLEC7A, CLIC6, CLIP4, CLK3, COL3A1, CORO1A, CPLANE2, CRADD, CRBN, CREBBP, CRK, CRKL, CSF2, CSF3,
CSNK1D, CSNK2A2, CSNK2B, CTLA4, CTNNB1, CTR9, CTSS, CUL1, CUL4A, CUL4B, CXCL1, CXCL10, CXCL11, CXCL14, CXCL2, CXCL3, CXCL5, CXCL8, CXCL9, CXCR4, CYCS, CYLD, CYTIP, DAG1, DAPK1,
DAPK3, DAXX, DDX41, DEDD2, DEFA5, DEFB103A, DEFB103B, DEFB128, DEFB135, DEFB4A, DERL1, DERL2, DERL3, DFFA, DFFB, DHX58, DIABLO, DICER1, DIDO1, DIRAS1, DIRAS2, DIRAS3, DIS3L2, DLG5, DMC1,
DNAJB14, DNAJC17, DNAJC27, DNAJC6, DNMT1, DOK1, DOK2, DOK3, DOK4, DOK5, DOK6, DOK7, DRAM1, DSP, DSTN, DTX4, DUSP1, DUSP10, DUSP12, DUSP14, DUSP18, DUSP2, DUSP21, DUSP4, DUSP5,
DUSP6, DUSP7, DVL1, DVL2, DVL3, DYNLRB1, DYRK1A, DYRK3, EARS2, EDA, EFNA1, EFNA2, EFNA3, EFNA4, EFNA5, EFNB1, EFNB2, EFNB3, EGFLAM, EGFR, EGR1, EGR2, EIF4EBP2, EIF4G1, EIF4G2,
EIF4G3, ELF3, ENO1, ENO2, EP300, EPB41L3, EPG5, EPHX1, ERAS, ERBB2, ERBB3, ERBIN, ERCC5, ERLEC1, ESX1, ETNK1, ETNK2, EXOC8, EYA3, EYS, F13A1, FADD, FAF1, FAM174C, FAR1,
FAS, FASLG, FBXW11, FGD3, FGF13, FGF2, FKBP10, FKBP11, FKBP14, FKBP15, FKBP1A, FKBP1B, FKBP1C, FKBP2, FKBP3, FKBP4, FKBP5, FKBP6, FKBP7, FKBP8, FKBP9, FLII, FMN1, FMNL1, FMR1,
FN1, FNBP1L, FOS, FOXA1, FOXA2, FOXA3, FOXP3, FRAT1, FRAT2, FRMPD2, FRS2, FRS3, FUCA1, FUT2, GADD45A, GADD45B, GAK, GAPDH, GBF1, GBP1, GDF1, GDF10, GDF11, GDF15, GDF2,
GDF3, GDF5, GDF6, GDF7, GDF9, GEM, GNPTG, GOPC, GPN2, GPR84, GPS1, GRAP, GRAP2, GRAPL, GRB2, GRID2IP, GRIP1, GRIP2, GRM1, GSK3A, GSK3B, GSKIP, GTF2E2, GUK1, GYS1,
GYS2, GZMM, H3-7, HACE1, HELZ2, HGS, HIPK3, HLA-C, HLA-DQA1, HMGB1, HNRNPDL, HRAS, HRK, HSP90AA1, HSP90AB1, HSP90B1, HSPA14, HSPA1A, HSPA1L, HSPA2, HSPA4, HSPA5, HSPA6, HSPA8, HSPBP1,
HSPG2, HTT, HUNK, ICAM1, IER3, IFI16, IFIH1, IFIT2, IFNAR1, IFNB1, IFNG, IFNGR1, IFT43, IGDCC3, IGF1, IGF2, IGHV3-11, IGHV3-15, IGHV3-43D, IGHV4-38-2, IGLL5, IKBKB, IKBKE, IKBKG, IL10,
IL10RA, IL10RB, IL13, IL16, IL17A, IL18, IL18R1, IL18RAP, IL1A, IL1B, IL1R1, IL1RN, IL2, IL22, IL23R, IL32, IL33, IL36R, IL4, IL6, ILKAP, INHA, INHBA, INHBB, INHBC,
INHBE, INPP5B, INPP5D, INPP5E, INPP5J, INPP5K, INPPL1, INS, INS-IGF2, IRAK1, IRAK2, IRAK3, IRF1, IRF3, IRF4, IRF5, IRF7, IRF8, IRF9, IRGM, IRS1, IRS2, IRS4, ISG15, ITCH,
ITGAM, ITGAX, ITGBL1, ITK, ITPKB, ITPKC, ITSN1, ITSN2, JAG1, JUN, JUP, KCNH6, KCNJ11, KCNJ6, KDM5A, KDM5C, KDM6A, KDM6B, KDR, KIAA1614, KIDINS220, KIF14, KIF15, KIF16B, KIF21A,
KIF22, KIF23, KIFC1, KIT, KLF6, KLHL6, KLHL7, KRAS, KRT34, KRT71, KRT83, KRT86, KRTAP3-1, KRTAP9-3, KRTAP9-4, LACC1, LAMA2, LEFTY1, LEFTY2, LEP, LGALS9, LILRA2, LIMD2, LLGL1, LLGL2,
LNX1, LNX2, LONRF2, LOXL1, LRCH4, LRGUK, LRIT1, LRIT3, LRPPRC, LRR1, LRRC2, LRRC20, LRRC8A, LRRK1, LRRK2, LTA, LTA4H, LTBR, LY86, LY96, MAGED1, MAGI3, MALT1, MAP2K1, MAP2K2,
MAP2K3, MAP2K4, MAP2K5, MAP2K6, MAP2K7, MAP3K1, MAP3K12, MAP3K13, MAP3K15, MAP3K4, MAP3K5, MAP3K6, MAP3K7, MAP3K8, MAP4K4, MAPK1, MAPK10, MAPK11, MAPK12, MAPK13, MAPK14, MAPK15, MAPK3, MAPK4, MAPK6,
MAPK7, MAPK8, MAPK8IP3, MAPK9, MAPKAPK2, MAPKAPK3, MAPKAPK5, MARK2, MAVS, MBD5, MBTPS1, MBTPS2, MCL1, MED15, MED30, MEF2B, MEF2D, MEFV, MELK, MIB1, MIB2, MKKS, MOSPD1, MOSPD3, MPDZ,
MPHOSPH8, MRAS, MRPL16, MSTN, MTOR, MYC, MYD88, MYLK, MYO16, MYSM1, N4BP2L1, NAA50, NAB1, NAIP, NAT16, NBN, NBR1, NCBP1, NCKAP1, NCKAP1L, NDUFA13, NEURL1, NEURL1B, NFATC2, NFKB1,
NFKB2, NFKBIA, NFKBIB, NFKBIE, NFKBIL1, NFKBIZ, NGF, NGFR, NHERF1, NHERF2, NHERF4, NIM1K, NKIRAS1, NKPD1, NKX1-2, NLRC3, NLRC4, NLRC5, NLRP1, NLRP10, NLRP11, NLRP12, NLRP2, NLRP3, NLRP4,
NLRP5, NLRP6, NLRP7, NLRP9, NLRX1, NME3, NME5, NME8, NOBOX, NOD1, NOD2, NODAL, NOL3, NOS2, NOTCH1, NR2C2, NRAS, NSF, NTF3, NTF4, NUMB, NUMBL, OASL, OCRL, OR12D2,
ORMDL3, OS9, OSBPL11, OSGIN2, OTUD7B, OTULIN, PACRG, PAG1, PAIP1, PAK1, PAK2, PAK3, PAK4, PAK5, PAMR1, PANX1, PARD3, PARD3B, PARD6A, PARD6B, PARD6G, PASK, PATJ, PAX5, PBRM1,
PCF11, PCSK1, PCSK7, PDLIM2, PDP1, PDP2, PDPK1, PDZD11, PDZD2, PDZD7, PDZK1, PEA15, PELI1, PELI2, PELI3, PGLYRP1, PHF20, PHLPP2, PI4KA, PI4KB, PIDD1, PIGA, PIK3C2A, PIK3C2B, PIK3C2G,
PIK3C3, PIK3CA, PIK3R1, PIK3R2, PIK3R3, PIM1, PIM2, PIM3, PKLR, PKM, PLA2G4A, PLA2G4C, PLCB1, PLCB2, PLCB3, PLCB4, PLCD1, PLCD3, PLCD4, PLCE1, PLCG1, PLCG2, PLCH1, PLCH2, PLCL1,
PLCL2, PLCZ1, PLEKHO1, PLIN1, PLIN2, PP2D1, PPARA, PPEF1, PPEF2, PPM1A, PPM1B, PPM1D, PPM1E, PPM1F, PPM1G, PPM1K, PPM1L, PPM1N, PPP1CA, PPP1CB, PPP1CC, PPP1R13B, PPP2CA, PPP2CB, PPP2R2A,
PPP2R3A, PPP2R3B, PPP2R3C, PPP2R5A, PPP2R5B, PPP2R5C, PPP2R5D, PPP2R5E, PPP3CA, PPP3CB, PPP3CC, PPP3R1, PPP3R2, PPP4C, PPP5C, PPP5D1P, PPP6C, PPTC7, PRDM5, PRKAA1, PRKAA2, PRKAR2B, PRKCI, PRKCQ, PRKCZ,
PRKDC, PRKN, PRKRA, PSTPIP1, PTEN, PTGER4, PTGS2, PTK2B, PTPN1, PTPN11, PTPN12, PTPN13, PTPN14, PTPN18, PTPN2, PTPN20, PTPN21, PTPN22, PTPN23, PTPN3, PTPN4, PTPN5, PTPN6, PTPN7, PTPN9,
PTPRA, PTPRB, PTPRC, PTPRD, PTPRE, PTPRF, PTPRG, PTPRH, PTPRJ, PTPRK, PTPRM, PTPRN, PTPRN2, PTPRO, PTPRQ, PTPRR, PTPRS, PTPRT, PTPRU, PTPRZ1, PUM1, PXN, PYCARD, RAB11A, RAB11B,
RAB12, RAB14, RAB20, RAB25, RAB2A, RAB2B, RAB30, RAB32, RAB39A, RAB39B, RAB42, RAB4A, RAB4B, RAB9A, RABGEF1, RABGGTA, RABL2A, RABL2B, RAC1, RAC2, RAC3, RAD51, RAD51B, RAD51C, RAD51D,
RAF1, RAG1, RAG2, RALA, RALB, RAP1A, RAP1B, RAP2A, RAP2B, RAP2C, RAPGEF1, RASD1, RASD2, RASGRP1, RASGRP3, RASL10A, RASL10B, RASL11A, RASL11B, RASL12, RBCK1, RCHY1, REL, RELA, RELB,
REM1, REM2, RERG, RERGL, RESP18, RFXANK, RGS1, RGS10, RGS11, RGS12, RGS13, RGS14, RGS16, RGS17, RGS18, RGS19, RGS2, RGS20, RGS21, RGS3, RGS4, RGS5, RGS6, RGS7, RGS8,
RGS9, RHBDL3, RHEB, RHEBL1, RHOA, RHOB, RHOBTB1, RHOBTB2, RHOBTB3, RHOC, RHOD, RHOF, RHOG, RHOH, RHOJ, RHOQ, RHOT1, RHOT2, RHOU, RHOV, RIGI, RIPK1, RIPK3, RIPK4, RIT1,
RIT2, RNASEL, RND1, RND2, RND3, RNF11, RNF126, RNF31, RPGR, RPL10, RPL10L, RPL7, RPS15, RPS27A, RRAD, RRAS, RRAS2, RXFP2, S100A10, SAMD5, SAMSN1, SARM1, SASH1, SASH3, SBK1,
SDHD, SEC23A, SEC23B, SETD1A, SFN, SGK1, SGK3, SGMS1, SH2D1A, SH2D1B, SH3BP5, SH3PXD2A, SH3PXD2B, SHANK1, SHANK2, SHARPIN, SHC1, SHC2, SHC3, SHC4, SHQ1, SIGLEC10, SIL1, SKAP2, SKP1,
SLC11A1, SLC11A2, SLC15A1, SLC15A2, SLC15A3, SLC15A4, SLC31A1, SLC33A1, SLC33A2, SLC9C2, SLIRP, SMAD4, SMAD7, SMARCC1, SMARCC2, SMC2, SMG1, SMG5, SMS, SMURF1, SMURF2, SNX16, SOCS1, SOCS2, SOCS3,
SOD2, SPAST, SPATA2, SPG7, SPNS1, SPNS2, SPNS3, SPOCK1, SPRYD7, SQSTM1, SSH1, SSH3, STAMBPL1, STAT1, STAT2, STAT3, STAT4, STAT5A, STAT5B, STAT6, STEAP4, STK11, STK40, STOML1, STXBP5,
STXBP5L, STXBP6, SUGT1, SYK, SYNJ1, SYNJ2, SYNJ2BP, SYNRG, TAB1, TAB2, TAB3, TAF7, TAF7L, TAMALIN, TANK, TAX1BP1, TBK1, TBKBP1, TBXAS1, TCF20, TEX2, TGFB1, TGFB2, TGFB3, TICAM1,
TICAM2, TIRAP, TLR1, TLR10, TLR2, TLR3, TLR4, TLR5, TLR6, TLR7, TLR8, TLR9, TMEM9B, TMPRSS11E, TMPRSS11F, TNF, TNFAIP2, TNFAIP3, TNFRSF10A, TNFRSF10B, TNFRSF11B, TNFRSF1A, TNFRSF1B, TNFRSF21, TNFRSF25,
TNFRSF9, TNFSF10, TNFSF14, TNFSF15, TNFSF8, TNIP1, TNIP2, TNIP3, TNKS, TNKS2, TNP1, TNS2, TOLLIP, TONSL, TP53, TP53BP2, TP53INP1, TP53RK, TP73, TPTE, TPTE2, TRADD, TRAF1, TRAF2, TRAF3,
TRAF4, TRAF5, TRAF6, TRAF7, TRAP1, TRHDE, TRIB1, TRIB2, TRIB3, TRIM14, TRIM23, TRIM25, TRIM27, TRIM38, TRIP6, TRPA1, TRRAP, TSLP, TSPAN6, TSSK1B, TSSK2, TSSK3, TSSK4, TSSK6, TUBE1,
TUBGCP2, TUFM, TXNIP, UAP1, UAP1L1, UBA1, UBA2, UBA52, UBC, UBD, UBE2A, UBE2B, UBE2C, UBE2D1, UBE2D2, UBE2D3, UBE2D4, UBE2E1, UBE2E2, UBE2E3, UBE2G1, UBE2I, UBE2J1, UBE2K, UBE2L3,
UBE2L6, UBE2N, UBE2O, UBE2R2, UBE2S, UBE2T, UBE2U, UBE2V1, UBE2W, UBE2Z, UBE3A, UBL7, UBQLN1, UBR1, UBR2, UCK1, UCK2, UCKL1, UFSP2, UGP2, UHRF1, URGCP, USH1C, USP15, USP28,
USP32, USP34, USP36, USP9X, VAPA, VAPB, VASP, VAV1, VAV2, VAV3, VCAM1, VCPIP1, VIL1, VPREB1, VPS35, VRK1, VRK2, WAS, WASL, WBP11, WDR38, WDR64, WHRN, WWP1, WWP2,
XIAP, XRCC3, YAP1, YME1L1, YWHAB, YWHAE, YWHAG, YWHAH, YWHAQ, YWHAZ, ZC3H12A, ZFYVE1, ZFYVE19, ZNF143, ZNF236, ZNF622, ZNF675
